Transcription factor: PLAGL2 (PLAG1 like zinc finger 2)
Species: Homo sapiens
Database: TFLink, small-scale evidence

Targets (4):
- IGF2 (insulin like growth factor 2): inferred by curator [TRRUST]; PMID 29087512, 11888928
- METAP2 (methionyl aminopeptidase 2): inferred by curator [TRRUST]; PMID 17462995, 29087512
- NCF2 (neutrophil cytosolic factor 2): inferred by curator [TRRUST]; PMID 17462995, 20025940, 29087512
- SFTPC (surfactant protein C): inferred by curator [TRRUST]; PMID 18655774, 17618602, 29087512
